Organism: Mus musculus
Source: miEAA, NPInter mature

microRNAs (42):
mmu-miR-106a-5p, mmu-miR-106b-3p, mmu-miR-1192, mmu-miR-139-3p, mmu-miR-17-3p, mmu-miR-18a-3p, mmu-miR-1942, mmu-miR-1951, mmu-miR-1958, mmu-miR-19a-3p, mmu-miR-19b-3p, mmu-miR-20a-3p, mmu-miR-20b-3p, mmu-miR-223-3p, mmu-miR-26a-5p, mmu-miR-26b-3p, mmu-miR-291a-3p, mmu-miR-294-3p, mmu-miR-295-3p, mmu-miR-297a-5p, mmu-miR-297c-3p, mmu-miR-29b-1-5p, mmu-miR-302a-3p, mmu-miR-302b-3p, mmu-miR-302d-3p,
mmu-miR-30a-3p, mmu-miR-30b-3p, mmu-miR-30c-2-3p, mmu-miR-30d-5p, mmu-miR-30e-3p, mmu-miR-33-3p, mmu-miR-384-3p, mmu-miR-410-3p, mmu-miR-466h-5p, mmu-miR-466j, mmu-miR-504-5p, mmu-miR-541-5p, mmu-miR-582-3p, mmu-miR-6383, mmu-miR-667-3p, mmu-miR-669o-5p, mmu-miR-93-3p

microRNA set: Reep3
